Organism: Mus musculus
Source: Mouse Genome Informatics, Mammalian Phenotype annotations of single-gene genotypes

Genes whose perturbation gives this phenotype (9):
- Tgfb2 (transforming growth factor, beta 2): Tgfb2<tm1Doe>/Tgfb2<tm1Doe> PMID:11390347
- Pitx2 (paired-like homeodomain transcription factor 2): Pitx2<tm1Jfm>/Pitx2<tm1Jfm> PMID:11493526; Pitx2<tm1Hmd>/Pitx2<tm1Hmd> PMID:16835440
- Tll1 (tolloid-like): Tll1<tm1Dgr>/Tll1<tm1Dgr> PMID:10331975
- Pkd1 (polycystin 1, transient receptor potential channel interacting): Pkd1<tm1Rsa>/Pkd1<tm1Rsa> PMID:11593033
- Myh10 (myosin, heavy polypeptide 10, non-muscle): Myh10<tm3.1Rsad>/Myh10<tm3.1Rsad> PMID:24825879
- Nrg1 (neuregulin 1): Nrg1<tm1Cbm>/Nrg1<tm1Cbm> PMID:7477375; Nrg1<tm2Cbm>/Nrg1<tm2Cbm> PMID:7477375
- Ccn1 (cellular communication network factor 1): Ccn1<tm1Lfl>/Ccn1<tm1Lfl> PMID:17023674
- Rxra (retinoid X receptor alpha): Rxra<tm1Rev>/Rxra<tm1Rev> PMID:8823298
- Rbm24 (RNA binding motif protein 24): Rbm24<tm1.1Xch>/Rbm24<tm1.1Xch> PMID:29358667

Phenotype: failure of atrioventricular cushion closure
failure of the mounds of embryonic connective tissue that bulge into the fetal atrioventricular canal to fuse to form the valves between the right and left atrioventricular orifices
Identifier: MP:0000299
Synonyms: atrioventricular cushion closure failure; failure of endocardial cushion closure; failure of endocardial cushion fusion; failure of endocardial cushions to fuse
Parent terms: is a abnormal atrioventricular cushion morphology; is a abnormal fetal atrioventricular canal septation
